Transcription factor: MEF2D (myocyte enhancer factor 2D)
Species: Homo sapiens
Database: ChEA3 tissue library, osteoblast
Content: genes co-expressed with the factor in samples of this tissue

Co-expressed genes (300):
CYB5R3, GLI2, ARL8A, EHD2, TOM1L2, BCL9L, ZBTB22, SYVN1, KDM6B, PIP5K1C, GOLGA2, MLXIP, MIDN, PTPRA, GADD45B, OS9, ULK1, CUX1, ZBTB45, FKRP, BRD4, ZFAND3, MARVELD1, TICAM1, PRR12,
AC004985.12, ANKRD11, RTL8C, NCOR2, TESK1, RARA, FHIP2B, IKZF4, SLC45A1, PRKCD, MNT, CTF1, PDE4A, EVI5L, CDC42BPB, AL513122.2, TMEM184B, NUMBL, ATP13A1, VSIG10L, FAM120B, SKI, CUEDC1, FAM222B, MYADM,
EFEMP2, RUSF1, ZBTB4, PIGT, TBC1D25, ARHGEF7, TM9SF4, MBD6, WIZ, TFE3, PLPPR2, ZBTB7A, STK40, RP11-274B21.3, SDF4, ATG9A, TXNDC11, CTIF, ZNF384, R3HDM2, DLGAP4, YIPF3, MAPK7, UBE2Q1, FBXL12,
ZER1, FBRS, MINK1, NPM1P12, CAMTA2, ZNF865, PPAN-P2RY11, PGAP3, RNF187, PLPP1, DVL3, AP2A1, STBD1, ATN1, ZNF362, CD81, POFUT2, PIGS, SIAH2, MFGE8, ACTN4, TMEM256-PLSCR3, UBQLN2, VGLL4, BCAR1,
DUSP1, ZDHHC9, ZBTB7B, ABCF3, PDIA3P1, GYPE, B3GNT8, ARHGEF17, USP20, NFE2L1, TNS1, TADA2B, CLPTM1, MED15, POM121C, POLRMTP1, LRFN3, PPARD, AMPD2, PLXND1, PABPC4, ATF6B, UBE3B, CNOT12, MAU2,
SLC10A3, TAF4, RERE, BLCAP, KLF11, RUSC2, DCAF5, STIMATE, SETD1B, FAM234A, SCAMP2, PITPNM2, RIPOR1, NUCB1, BRD1, DUSP7, MBD1, SP2, MRTFA, CLIP3, SSH3, GGN, ARID1A, WFS1, TYW1,
NCSTN, NXPH3, TOB2, HERPUD2, CAMKK2, SERTAD3, FRS3, GPATCH8, SLC9A1, CCDC9, HSPG2, MLLT1, ZNF777, RP11-261C10.7, ZNF319, DRD4, SLC38A10, CERCAM, EFS, EIF4G3, TBC1D20, SPRYD3, HDAC7, MGRN1, TMEM127,
SMPD1, RHBDD1, ANKRD24, BCL6, DNAAF9, HSPB6, MTF1, LDLRAD2, RP11-1166P10.1, PACS1, ARHGAP1, RP11-274B21.12, RUSC1, MAN2B2, NAXD, HSPB1, LPCAT1, PCGF2, MYO9B, IFFO2, TNRC18, KDM4B, PPP1R14A, TSHZ3, CIC,
VAMP2, ADAMTSL5, CMIP, AC093162.5, RP11-216L13.17, PPIL2, PCYOX1L, LOXL2, ERBB2, AHCYL1, KIF7, PRAG1, GLYR1, LAMB2, FRG1BP, DMPK, CACNB1, FSTL3, LRP10, CBARP, VPS39, VPS37C, ZDHHC8, RNF44, POM121,
SIN3B, NPAS2, SCARF2, TM6SF2, NAA60, RAI1, GPR173, BRSK1, BICRA, CLSTN1, LIMS2, ZDHHC5, TXNDC15, ANG, MAML1, FKBP10, CHPF, DGCR2, P2RY11, KLHL29, MOB3A, ADCY6, NADK, PGRMC2, MOSMO,
ZNF575, PXDC1, HNRNPUL2-BSCL2, SLCO3A1, CD99, SIDT2, SEC16A, EEF1A1P12, NAPRT, CTDSP1, PLOD1, MICAL1, RAB11B, ACTBP1, TSC22D4, WWC3, TEAD3, PLOD3, CIDEB, RAB40C, BCL2L2-PABPN1, SORBS3, RTN4, MEIS3, MON1B,
SGSH, OTUD5, TMEM254, ERGIC1, PRMT2IP, MPRIP, CTA-963H5.5, MYPOP, PHLDB1, SLC29A3, CBX4, PRDM2, REXO1, ERP44, SMG7, CPT1A, CCDC107, TEKTIP1, PHF13, ATP1A1, SETD1A, PRCC, RAB11FIP3, AJM1, FURIN
